Organism: Homo sapiens
Source: Probes & Drugs

Targets (9):
- CCNA2 (cyclin A2): biochemical pActivity 5.47
- CCNH (cyclin H): biochemical pActivity 6.39
- CCNK (cyclin K): biochemical pActivity 6.53
- CCNT1 (cyclin T1): biochemical pActivity 6.28
- CDK12 (cyclin dependent kinase 12): covalent; biochemical pActivity 6.53
- CDK13 (cyclin dependent kinase 13): biochemical pActivity 5.36
- CDK2 (cyclin dependent kinase 2): biochemical pActivity 5.47
- CDK7 (cyclin dependent kinase 7): biochemical pActivity 6.39
- CDK9 (cyclin dependent kinase 9): biochemical pActivity 6.28

Compound: PD224334
